# ICD10:L9

Organism: Homo sapiens
Source: DISEASES (Jensen lab), knowledge channel; confidence from 1 to 5

Genes annotated directly (5):
- SAA1 (serum amyloid A1): confidence 3, AmyCo
- SAA2 (serum amyloid A2): confidence 3, AmyCo
- TLR7 (toll like receptor 7): confidence 4, UniProtKB-KW
- XRCC5 (X-ray repair cross complementing 5): confidence 4, UniProtKB-KW
- XRCC6 (X-ray repair cross complementing 6): confidence 4, UniProtKB-KW

Genes annotated directly: confidence 5, MedlinePlus (9):
BANK1, CRP, DNASE1, DNASE1L3, NCF2, PDCD1, PTPN22, RIPK1, TNFAIP3

Genes annotated directly: confidence 5, MedlinePlus | confidence 4, UniProtKB-KW (13):
- RASGRP1 (RAS guanyl releasing protein 1)
- CTLA4 (cytotoxic T-lymphocyte associated protein 4)
- STAT4 (signal transducer and activator of transcription 4)
- TREX1 (three prime repair exonuclease 1)
- C4B (complement C4B (Chido/Rodgers blood group))
- TNFSF4 (TNF superfamily member 4)
- FCGR2B (Fc gamma receptor IIb)
- TLR5 (toll like receptor 5)
- C4A (complement C4A (Chido/Rodgers blood group))
- LTK (leukocyte receptor tyrosine kinase)
- ITGAM (integrin subunit alpha M)
- CR2 (complement C3d receptor 2)
- IRF5 (interferon regulatory factor 5)
